Organism: Homo sapiens
Source: Enrichr
Each entry lists protein targets of a drug or compound.

CACNA1S, CACNA1C, KCNN4, CACNA1D, CACNA1F ((S)-nitrendipine)
AR, ABCB11, CYP1A2, HTR6, HTR4 (Flutamide)
HTR1D, HTR2B, HTR1A, HTR3A, HTR4 (Tegaserod)
GSS, CYCS, SLC7A11, VEGFA, SOD2 (Acetylcysteine)
CES1, HSD11B2, HSD17B1, HSD17B2, HSD11B1, CES2 (Acetoxolone)
CSF1R, FLT3, FLT4, JAK3, TYK2, JAK1, KCNH2, JAK2 (Filgotinib)
PCNA, AR, SLC10A1, THRB, THRA (Tiratricol)
PI4KB, PI4KA, XDH, PI4K2B, PI4K2A (Adenine)
TRPM2, SRC, LDHA, AK2, FBP1, DNPH1, TRPM4 (Adenosine Phosphate)
CHRM3, CHRM4, CHRM1, CHRM2, CHRM5 (Hyoscyamine)
CHRM3, CHRM4, CHRM1, HRH1, CHRM2, CHRM5 (Adiphenine)
MTNR1B, MTNR1A, HTR2C, HTR2A, HTR2B (Agomelatine)
CA12, GSK3B, KDM1A, CA4, CA7, CYP1B1, DPP4 (Hesperetin)
ADRA1D, TAAR1, ADRA2C, ADRA1B, ADRA2B, ADRA1A, ADRA2A (Tolazoline)
VKORC1L1, CYP2C9, VKORC1, CYP3A4, PCSK7 (Warfarin)
HTR2A, DRD2, DRD3, DRD4, ADRA1A (Nemonapride)
ACHE, CA13, FAAH, BCHE, CA2, CA1, CNR1, MGLL (Paraoxon)
IMPDH1, IMPDH2, ENPP1, ADK, ADORA1, TOP1, NT5C2 (Ribavirin)
ACHE, GPR18, CNR2, GPR55, CNR1, KCNH2 (Rimonabant)
ADCY1, SLC2A1, SCN3A, SCN1A, SCN2A (Colforsin Daropate)
ADORA2B, ADORA2A, ADORA3, PDE4B, ADORA1 (Enprofylline)
KCNJ5, KCNJ6, HTR2C, SLC6A2, SLC6A3, HTR6, KCNJ3, SLC6A4 (Reboxetine)
SIGMAR1, OPRD1, CYP2D6, OPRK1, ADORA3, OPRM1, CCR5 (Naloxone)
FXYD2, ATP1A4, ATP1A3, ATP1A2, ATP1B3, ATP1A1, ATP1B2, ATP1B1 (Acetyldigitoxin)
AR, ESR1, ESR2, SHBG, SERPINA6 (Androstenediol)
AR, HSD17B3, CYP19A1, SHBG, SERPINA6 (Androstenedione)
ABCC2, ABCB1, ABCC10, ABCC1, TUBB4B (Anhydrovinblastine)
CYP2C9, SLC22A6, SLC22A8, ABCG2, SLC22A12 (Dotinurad)
ADRA1D, ADRA2C, ADRA1B, ADRA2B, ADRA1A, ADRA2A (Apraclonidine)
PTGFR, PTGER1, PTGIR, PTGER2, PTGER3, PTGER4, PTGDR (Cicaprost)
HDAC6, HDAC1, HDAC2, NR1I3, HMGCR, CYP3A4 (Atorvastatin)
ADRA1D, ADRA2C, ADRA1B, ADRA2B, ADRA1A, ADRA2A (Azapetine)
ABCC4, ABCC5, TPMT, RAC1, ABCG2 (Azathioprine)
AR, IL5, ADGRG3, PGR, MMP9, NR3C2, NR3C1 (Beclometasone Dipropionate)
HDAC6, HDAC3, HDAC1, HDAC2, HDAC10, HDAC8 (Bendamustine)
SLC12A3, CA2, CA1, CA4, KCNMA1 (Bendroflumethiazide)
SIGMAR1, HTR2A, DRD2, DRD3, DRD4, KCNH2 (Benperidol)
PDE1C, PDE1B, PDE1A, PDE3B, PDE3A (Oxagrelate)
SCNN1G, SLC12A1, CYP2D6, SCNN1B, SCNN1A, CASP1, CTSG (Triamterene)
OPRD1, OPRK1, OPRM1, OPRL1, KCNH2 (Buprenorphine)

Collection: IDG Drug Targets 2022
